microRNA set: GO0070700 bmp receptor binding
Species: Homo sapiens
Database: miEAA, miRWalk GO mature

microRNAs (3):
- hsa-miR-335-5p
- hsa-miR-124-3p
- hsa-miR-26b-5p
